Organism: Homo sapiens
Source: GeneSigDB
Tissue: Viral
Study organism: Human
Platform: Custom cDNA Array
Source paper: PMID 12429807, Table31

Genes (23):
SPIB, ABR, PCNA, RPS11, ELF1, CLK2, PARP1, ZAP70, HSPA5, CBX5, E2F5, TPBG, ETS1, ARHGAP4, LIG1, TRAP1, BTK, PPM1G, NTHL1, NFKB1, MNDA, HMGA1, RFC4

Signature: Viral_Baran-Marszak02_26genes
Table 3. Decreased expression (26 genes); Genbank Accession Number  Mean of EBV+/EBV- Ratio and Name of the Genes Markedly Decreased in EBV-Converted BL Cells  Classified According to their Known Cellular Functions Genes listed are defined as markedly decreased in EBV-converted BL cells (ie  for which the log transformed EBV+/EBV- ratio was below -0.7 for at least 2 of the 3 BL pairs and was below 0 for the third one).
